Organism: Aspergillus nidulans FGSC A4
Source: Gene Ontology annotations
Aspect: biological process
Evidence codes: IBA biological aspect of ancestor; IEA electronic annotation

Genes annotated directly (3):
- ANIA_01675 (lysophospholipase family protein): involved in, IEA
- ANIA_06211 (protein plaA): involved in, IEA
- ANIA_07792 (uncharacterized protein): involved in, IEA

Genes annotated directly: involved in, IBA (9):
ANIA_02336, ANIA_02586, ANIA_04055, ANIA_07142, ANIA_07691, ANIA_08546, pld2, pld3, pldA

Further genes annotated to more specific terms (3):
ANIA_00137, atg15, phoC

GO term: phospholipid catabolic process
The chemical reactions and pathways resulting in the breakdown of phospholipids, any lipid containing phosphoric acid as a mono- or diester.
Identifier: GO:0009395
Synonyms: phospholipid breakdown; phospholipid catabolism; phospholipid degradation
Parent terms: is a phospholipid metabolic process; is a lipid catabolic process; is a organophosphate catabolic process
Child terms with annotated genes: glycerophospholipid catabolic process (6)
